Organism: Homo sapiens
Source: GenCC gene-disease validity submissions

Genes (1):
- CLCN7 (Cl-/H+ antiporter 7): limited (autosomal dominant, Ambry Genetics); definitive (autosomal dominant, ClinGen) PMID:31155284 PMID:33495814; strong (autosomal dominant, Labcorp Genetics (formerly Invitae)) PMID:31155284; moderate (autosomal dominant, G2P) PMID:31155284

Disease: hypopigmentation, organomegaly, and delayed myelination and development
Identifier: MONDO:0032805
